co-SMAD binding
Drosophila melanogaster, Gene Ontology annotations

Binding to a common mediator SMAD signaling protein.

Identifier: GO:0070410
Synonyms: common mediator SMAD binding; common partner SMAD binding; common-mediator SMAD binding; common-partner SMAD binding
Parent terms: is a SMAD binding
Aspect: molecular function
Evidence codes: IDA direct assay; IEA electronic annotation; IPI physical interaction; TAS traceable author statement

Genes annotated directly (4):
- Smox (Smad on X): enables, TAS (directly positively regulates DNA-binding transcription factor activity, RNA polymerase II-specific; directly positively regulates DNA-binding transcription activator activity, RNA polymerase II-specific) PMID:28130362; IEA
- fuss (fussel): enables, IPI with Med PMID:22879948
- Mad (Mothers against dpp): enables, IPI with Med (part of BMP signaling pathway) PMID:18588885; IEA
- Snoo (Sno oncogene): enables, IDA PMID:16951053
